# ZFP3 (ZFP3 zinc finger protein)

Organism: Homo sapiens
Source: ChEA3 tissue library, retina
Content: genes co-expressed with the factor in samples of this tissue

Co-expressed genes (300):
ULK2 SATB1 ZNF606 ZNF582 ZNF671 ZNF181 ZNF135 PCYT1B ZNF763 ZIK1 PEG3 MAGOH2P GPRASP2 ZNF302 AC006116.22 ZNF132 ZNF254 ZNF577 CTD-3018O17.5 RALGPS1 NLGN4X PAK5 GPRASP3 ZNF737 ZNF211
LAMTOR3 MAGEE2 FRMD4B CELF2 ZNF528 RP5-981L23.2 ZIM2 ATXN7L3B VSTM2B RSPH14 SNN RABEP1 MSI2 MPO SLITRK2 ABAT ZNF594 INPP5F B3GALNT1 ZNF521 CNTNAP4 CELF4 DYNLL2 CES5AP1 HMG20A
ZNF776 PLCH1 IFT27 ZNF420 ZNF253 NEXMIF ZMAT1 ZNF772 SUGP2 KCTD15 EPM2AIP1 ZNF512 SETBP1 PIP4K2B RNF146 ZSCAN1 ZNF134 MROH8 SALL2 ANGEL1 DCLK2 ANKRD46 FAM219B NDN PAK3
ZNF662 ZNF502 EXD2 ATOSA PNMA8A ZNF24 ZNF781 ZKSCAN2 TRIB2 ZBED5 MCF2L SPG11 ZNF711 GATM ZNF627 ZNF649 ASXL3 DPY19L3 ZNF615 LRRC49 RHBDL3 MTURN PJA1 GPCPD1 ZNF10
TENM1 CECR2 SYT11 CDH20 TCP11X2 ZNF397 RNF144A ZNF418 CTNND2 NR2E1 TOX3 DCLK1 CDH7 ZDHHC8BP RRN3P1 SH3GL3 FAM161A ZNF536 PAIP2 MYT1 EPB41 RYR1 MMD CASTOR3P LLNLR-285B5.1
BTRC PHF10 ZNF821 ZNF559 MAGEE1 ZNF350 ZNF641 CIRBP TSPYL3 AF186192.5 RTL5 GLRA2 GABRA3 SEPTIN3 PCMTD2 KDM3B HDHD2 HSDL1 COA5 ZNF22 USP51 VASH1 SUPT7L MAP6 ZNF844
ZNF532 MARK1 PPM1E ZNF626 NXF2B KIZ NAP1L3 LUC7L3 SEZ6L GRIA1 MTMR4 MBTD1 DIPK1C PIAS1 MTMR10 BEX4 MSANTD4 ADARB1 NALF2 TSPYL4 ASTN1 DCAF7 CSTF2T ZFP90 ZNF491
ZBTB14 FAM110B NOL4 C3orf70 ZNF248 AC000095.9 EML1 KIF21B REEP1 ATP9A SMPD3 ZSCAN26 ZNF559-ZNF177 ADAMTS18 KCNAB3 KLHL7 SPIN3 HNRNPDLP4 CTC-325H20.7 RAB11FIP4 PHLPP1 NAPSA SHISA7 ARHGEF7 LETM1P2
MTSS1 PCDH19 RNF38 KLHDC2 VN1R1 BNIP3P9 PDE4B POLI LSAMP GRIA2 VEZF1 BTBD3 ZNF154 PRKCB PDE9A TFAP2B SEMA6D TMTC4 ARK2C DDX17 HUNK ATL1 NCAM1 ZSWIM5 ATAT1
RP13-346H10.2 MT-CO3 GSTA4 DACH2 GTF2IP1 CELF5 EVL NRG3 ZNF112 SLC25A27 PATZ1 DET1 DOP1A ZNF432 HID1 C2CD5 KCNQ3 AC074141.3 PKIA TAFA5 PRKACB BCL9 TMOD2 MARCHF8 TSPOAP1
ZNF616 NSG2 GTF2IP4 GPM6B HMGN3 NDUFA10 SEPTIN5 ZNF337 ZIC3 DYRK1A PHYHIPL DLG2 EPX CADM3 RTN1 ZCCHC12 ZNF709 ZNF334 KMT5B KIDINS220 DNALI1 CACNG5 ZNF747 PNMA3 ZNF43
CASC3 RP11-835E18.4 GABRB3 NOVA1 SMIM17 POGZ SEPTIN6 KIAA0408 MAPRE2 TMEM35A NHS PRPSAP2 DSCAM CASD1 CTC-360J11.4 PTPRD ZKSCAN7 TM2D3 GPM6A PTCH1 ST8SIA3 GPR173 PTPRO RABL2A NLGN3
